# LncHOXA10

Organism: Homo sapiens
Source: LncTarD

Positively regulated targets (1):
- HOXA10 (homeobox A10): Liver cancer, tumorigenesis(+);self-renewal(+); PMID 30545354

Targets, other relation (1):
- SMARCA1 (SNF2 related chromatin remodeling ATPase 1): Liver cancer, interact with protein, tumorigenesis(+);self-renewal(+); PMID 30545354
